Organism: Homo sapiens
Source: Enrichr library Rare Diseases AutoRIF Gene Lists
Set type: genes associated with a disease
Resource: https://amp.pharm.mssm.edu/geneshot/

Genes (33):
RAB11B, ALDH1A3, LRP5, PTER, WT1, TBX4, FOXC1, OTX2, EXOC6, NDP, SHH, SH3BP5, PITX2, POR, FOXE3, FZD4, AAAS, TMEM126A, ERG, SH3PXD2B, ATOH7, PAX2, CYP26C1, CNTN4, UBE3B,
OPA1, CYP26B1, CYP26A1, STRA6, SIX3, SOX2, PAX6, EMX2

Set: Optic nerve hypoplasia familial bilateral
